# outflow tract septum morphogenesis (GO:0003148)

Organism: Rattus norvegicus
Source: miEAA, GO Annotations indirect mature

microRNAs (14):
- rno-miR-29a-3p
- rno-miR-146a-5p
- rno-miR-30b-5p
- rno-miR-382-5p
- rno-miR-30c-5p
- rno-miR-30a-5p
- rno-miR-208a-3p
- rno-miR-99a-5p
- rno-miR-31a-5p
- rno-miR-290
- rno-miR-130a-3p
- rno-miR-494-3p
- rno-miR-30e-5p
- rno-miR-200a-3p
